Organism: Rattus norvegicus
Source: miEAA, GO Annotations indirect mature

microRNAs (4):
- rno-miR-1-3p
- rno-miR-206-3p
- rno-miR-320-3p
- rno-miR-378a-3p

microRNA set: cardiac atrium development (GO:0003230)
